Organism: Rattus norvegicus
Source: Rat Genome Database Pathway Ontology annotations
Evidence codes: ISO sequence orthology

Genes annotated directly: ISO from SMPDB (9):
Oprm1, Cyp2c79, Grin1, Grin3a, Cyp3a2, Cyp2b3, Cyp2d4, Grin2a, Cyp2c6

Pathway: methadone pharmacokinetics pathway
The pathway of processing - absorption, distribution, metabolism or elimination - of methadone. Genetic variations can result in changes in the availability of the drug.
Identifier: PW:0001940
Parent terms: is a methadone drug pathway
